Organism: Homo sapiens
Source: Human Phenotype Ontology gene annotations

Genes with this phenotype in their diseases (18):
- ALAS2 (5'-aminolevulinate synthase 2): X-linked sideroblastic anemia 1 (OMIM:300751, 1/1)
- CDAN1 (codanin 1): anemia, congenital dyserythropoietic, type 1a (OMIM:224120)
- CDIN1 (CDAN1 interacting nuclease 1): congenital dyserythropoietic anemia type type 1B (OMIM:615631, 3/3)
- COX4I2 (cytochrome c oxidase subunit 4I2): Exocrine Pancreatic Insufficiency, Dyserythropoietic Anemia, and Calvarial Hyperostosis (OMIM:612714, 5/5)
- GATA1 (GATA binding protein 1): Thrombocytopenia with congenital dyserythropoietic anemia (ORPHA:67044, very frequent); thrombocytopenia, X-linked, with or without dyserythropoietic anemia (OMIM:300367)
- HBB (hemoglobin subunit beta): Beta-thalassemia intermedia (ORPHA:231222, very frequent); Beta-thalassemia major (ORPHA:231214, very frequent); Hemoglobin E disease (ORPHA:2133, very frequent)
- KCNN4 (potassium calcium-activated channel subfamily N member 4): Dehydrated hereditary stomatocytosis (ORPHA:3202, occasional)
- KIF23 (kinesin family member 23): congenital dyserythropoietic anemia type 3 (OMIM:105600)
- KLF1 (KLF transcription factor 1): anemia, congenital dyserythropoietic, type IVa (OMIM:613673)
- LPIN2 (lipin 2): Majeed syndrome (OMIM:609628)
- MTHFD1 (methylenetetrahydrofolate dehydrogenase, cyclohydrolase and formyltetrahydrofolate synthetase 1): combined immunodeficiency and megaloblastic anemia with or without hyperhomocysteinemia (OMIM:617780)
- PIEZO1 (piezo type mechanosensitive ion channel component 1 (Er blood group)): Dehydrated hereditary stomatocytosis (ORPHA:3202, occasional)
- RPL26 (ribosomal protein L26): Diamond-Blackfan anemia 11 (OMIM:614900, 1/1)
- RPS14 (ribosomal protein S14): chromosome 5q deletion syndrome (OMIM:153550)
- SEC23B (SEC23 homolog B, COPII component): congenital dyserythropoietic anemia type 2 (OMIM:224100)
- SF3B1 (splicing factor 3b subunit 1): Acquired idiopathic sideroblastic anemia (ORPHA:75564, very frequent)
- SLC4A1 (solute carrier family 4 member 1 (Diego blood group)): Dehydrated hereditary stomatocytosis (ORPHA:3202, occasional)
- TET2 (tet methylcytosine dioxygenase 2): Myelodysplastic neoplasm with low blasts (ORPHA:98826, very frequent); Acquired idiopathic sideroblastic anemia (ORPHA:75564, very frequent)

Further genes annotated to more specific terms (194):
SLC19A2, FTCD, PLA2G4A, MYD88, RPS28, FANCB, TREX1, RAC2, TGFB1, HSCB, AGGF1, TBK1, RPS7, SLC12A3, RIPK1, RPS20, AMN, LARS2, MAD2L2, SLC35C1, RFWD3, BCL11A, CUBN, HSPA9, GeneID:109580095,
COL7A1, RPS24, WAS, UBA1, FLVCR1, ABCD4, PNPO, COL2A1, SCARB2, STK11, SUCLA2, SLX4, RPL15, RPS26, HBG2, KIT, SLC30A7, MMACHC, MVK, KARS1, RPL11, HBD, PSMC1, CASP10, RHD,
FGF23, LCAT, UQCRFS1, FANCG, FANCE, CARD10, DHFR, TF, CYP27B1, ELF4, RPL9, GALNT2, TINF2, SFXN4, SHPK, ZNF699, TAFAZZIN, ERCC4, KCNQ1, FARSA, ATRX, YARS2, RPL31, CBLIF, HLA-DQB1,
RMRP, UMPS, ATP6AP1, DNAJC21, ISCU, FANCF, FAS, OSTM1, KCNE1, SLC46A1, CLPX, RPS15A, HPRT1, MTRR, FANCD2, HBA2, XRCC2, CD55, DHRS3, MMADHC, LMBRD1, FASLG, EIF2AK3, FANCC, RPL5,
STEAP3, PALB2, PSTPIP1, SLC37A4, SLC25A10, CAT, RPS29, FECH, ABCB7, TEK, PRDX1, SLC25A38, CYP2R1, RPS10, RAD51, BRCA1, FN1, LARS1, HBA1, WFS1, ABCD3, RHAG, SMPD1, HLA-DQA1, BRIP1,
ASXL1, SLC11A2, ALG2, OPA1, CP, SLC29A3, DIAPH1, HBG1, CLCNKB, SRD5A3, ADA2, RPL35, RHCE, MMP1, ELMO2, SRSF2, RACGAP1, IRX5, IL6ST, EFL1, LAMA3, NAA10, FOXP3, RPL27, SLC19A1,
SBDS, TBXAS1, PUS1, RPS27, TOR1A, RPS19, MTR, BRCA2, IREB2, SAMD9L, HEATR3, RPL35A, TKFC, FDX2, PHGDH, PPIB, UBE2T, COX10, RPS17, PSMB8, TMPRSS6, RPL8, FANCL, DNAJC19, RPL18,
FANCM, RPL17, FAAP100, C2orf69, SLC25A21, TSR2, TPI1, DNM1L, HK1, TMEM63B, FANCI, TCN2, TRNT1, RAD51C, ALDOA, ITPR3, FANCA, APC, PIK3CA

Phenotype: Anemia of inadequate production
A kind of anemia characterized by inadequate production of erythrocytes.
Identifier: HP:0010972
Synonyms: Anaemia of inadequate production; Anemia, dyserythropoietic; Defective erythropoiesis; Dyserythropoietic anaemia; Dyserythropoietic anemia; Ineffective erythropoiesis
Parent terms: is a Anemia
Child terms with annotated genes: Normochromic anemia (39); Normocytic anemia (19); Hypoplastic anemia (7); Sideroblastic anemia (36); Hypochromic anemia (68); Microcytic anemia (52); Macrocytic anemia (80)
